# positive regulation of interleukin-1 production

Organism: Macaca mulatta
Source: Gene Ontology annotations
Aspect: biological process
Evidence codes: IEA electronic annotation

Any process that activates or increases the frequency, rate, or extent of interleukin-1 production.

Genes annotated directly: involved in, IEA (9):
- PANX3 (pannexin 3)
- HMGB1 (high mobility group box 1)
- ORM1 (orosomucoid 1)
- HAVCR2 (hepatitis A virus cellular receptor 2)
- TMED10 (transmembrane p24 trafficking protein 10)
- F6W2A6
- TLR4 (toll like receptor 4)
- PANX1 (pannexin 1)
- PANX2 (pannexin 2)

Further genes annotated to more specific terms (42):
A0A5F7ZRN1 AGER AIM2 APP AZU1 CASP8 CCL3 CD36 CLEC7A EGR1 F2RL1 FZD5 GSDMD HK1 HSPB1 IFI16 IL16 IL6 INAVA ISL1 JAK2 LILRA5 LOC706568 LPL MALT1
MEFV MYD88 NLRC4 NLRP1 NLRP10 NLRP3 NOD2 P2RX7 PYCARD RIPK2 STAT3 TLR6 TLR8 TNF TRIM16 USP50 WNT5A

Identifier: GO:0032732
Synonyms: positive regulation of IL-1 production; up regulation of interleukin-1 production; up-regulation of interleukin-1 production; upregulation of interleukin-1 production
Parent terms: is a positive regulation of cytokine production; is a regulation of interleukin-1 production
Regulates: positively regulates interleukin-1 production
Child terms with annotated genes: positive regulation of interleukin-1 alpha production (4); positive regulation of interleukin-1 beta production (42)
